Relations of Homo sapiens MGMT in curated interaction databases, through Pathway Commons

MGMT interacts with ACTB (BioGRID) [PMID 16226712]; ANP32E (BioGRID) [PMID 16226712]; ANXA1 (BioGRID) [PMID 16226712]; ANXA2 (BioGRID) [PMID 16226712]; BRCA2 (BioGRID) [PMID 19047179]; CCNB1 (BioGRID) [PMID 16226712]; CDK1 (BioGRID) [PMID 16226712]; CDK10 (BioGRID) [PMID 16226712]; CDK12 (BioGRID) [PMID 16226712]; CDK2 (BioGRID) [PMID 16226712, 29510343]; CDKL5 (BioGRID) [PMID 16226712]; CDKN1A (BioGRID) [PMID 16226712, 29510343]; CREBBP (BioGRID/HPRD) [PMID 11564893]; CSNK2A1 (BioGRID/HPRD) [PMID 10667577]; CSNK2A2 (BioGRID) [PMID 10667577]; DDX24 (BioGRID) [PMID 16226712]; DDX5 (BioGRID) [PMID 16226712]; DTL (BioGRID) [PMID 29510343]; EEF1A1 (BioGRID) [PMID 16226712]; EEF1A2 (BioGRID) [PMID 16226712]; EEF1B2 (BioGRID) [PMID 16226712]; EIF3H (BioGRID) [PMID 16226712]; EP300 (BioGRID/HPRD) [PMID 11564893]; ESR1 (BioGRID) [PMID 11564893]; ESR2 (BioGRID) [PMID 29509190].
MGMT interacts with FANCA (BioGRID) [PMID 28215707]; FBL (BioGRID) [PMID 16226712]; FBXO2 (BioGRID) [PMID 16226712]; FBXO27 (BioGRID) [PMID 16226712]; H2AC11 (BioGRID) [PMID 16226712]; H2AC13 (BioGRID) [PMID 16226712]; H2AC15 (BioGRID) [PMID 16226712]; H2AC16 (BioGRID) [PMID 16226712]; H2AC17 (BioGRID) [PMID 16226712]; H2BW2 (BioGRID) [PMID 16226712]; H3-3A (BioGRID) [PMID 36089195]; H3-3B (BioGRID) [PMID 36089195]; H3-4 (BioGRID) [PMID 16226712]; H4C1 (BIND/BioGRID) [PMID 15765097, 16226712]; H4C11 (BIND/BioGRID) [PMID 15765097, 16226712]; H4C12 (BIND/BioGRID) [PMID 15765097, 16226712]; H4C13 (BIND/BioGRID) [PMID 15765097, 16226712]; H4C14 (BIND/BioGRID) [PMID 15765097, 16226712]; H4C15 (BIND/BioGRID) [PMID 15765097, 16226712]; H4C16 (BIND/BioGRID) [PMID 15765097, 16226712]; H4C2 (BIND/BioGRID) [PMID 15765097, 16226712]; H4C3 (BIND/BioGRID) [PMID 15765097, 16226712]; H4C4 (BIND/BioGRID) [PMID 15765097, 16226712]; H4C5 (BIND/BioGRID) [PMID 15765097, 16226712]; H4C6 (BIND/BioGRID) [PMID 15765097, 16226712].
MGMT interacts with H4C8 (BIND/BioGRID) [PMID 15765097, 16226712]; H4C9 (BIND/BioGRID) [PMID 15765097, 16226712]; HNRNPA2B1 (BioGRID) [PMID 16226712]; HNRNPC (BioGRID) [PMID 16226712]; HSP90AA1 (BioGRID) [PMID 16226712]; HSP90AB1 (BioGRID) [PMID 16226712]; IL25 (BioGRID) [PMID 16226712]; KPNB1 (BioGRID) [PMID 16226712]; MCM2 (BioGRID) [PMID 16226712]; MCM3 (BioGRID) [PMID 16226712]; MSH2 (BioGRID) [PMID 16226712]; MYO7A (BioGRID) [PMID 16226712]; NCL (BioGRID) [PMID 16226712]; ORC1 (BioGRID) [PMID 16226712]; PABPC3 (BioGRID) [PMID 16226712]; PAK4 (IntAct) [PMID 29100370]; PCNA (BioGRID) [PMID 16226712, 29510343]; PHB1 (BioGRID) [PMID 16226712]; PKM (BioGRID) [PMID 16226712]; PLEKHA4 (BioGRID) [PMID 31091453]; POLD1 (BioGRID) [PMID 16226712]; PRKACA (BioGRID/HPRD) [PMID 10667577]; PRKCA (BioGRID/HPRD) [PMID 10667577, 12430183]; PRKCH (BioGRID) [PMID 16226712]; PRKDC (BioGRID) [PMID 16226712].
MGMT interacts with PRKN (BioGRID) [PMID 35256949]; PRPF4 (BioGRID) [PMID 16226712]; PSMD9 (BioGRID) [PMID 16226712]; PSME2 (BioGRID) [PMID 16226712]; PTPN4 (BioGRID) [PMID 16226712]; RNF113A (BioGRID) [PMID 35819319]; RNF8 (BioGRID) [PMID 16226712]; RPLP1 (BioGRID) [PMID 16226712]; RPS15A (BioGRID) [PMID 16226712]; SET (BioGRID) [PMID 16226712]; SLC25A4 (BioGRID) [PMID 16226712]; SLC25A6 (BioGRID) [PMID 16226712]; SMC1A (BioGRID) [PMID 16226712]; SRP9 (BioGRID) [PMID 16226712]; SSRP1 (BioGRID) [PMID 16226712]; TOP1 (BioGRID) [PMID 16226712]; TTPA (BioGRID) [PMID 16226712]; TUBA1C (BioGRID) [PMID 16226712]; TUBB4B (BioGRID) [PMID 16226712]; UBA1 (HPRD) [PMID 8573590]; UBB (BioGRID) [PMID 16226712]; USP19 (BioGRID) [PMID 16226712]; VCP (BioGRID) [PMID 29540532]; VIM (BioGRID) [PMID 16226712]; WNT9B (BioGRID) [PMID 16226712].
MGMT interacts with XRCC6 (BioGRID) [PMID 16226712]; YWHAZ (BioGRID) [PMID 16226712]; ZRANB1 (BioGRID) [PMID 35944360].